Organism: Mus musculus
Source: MSigDB 2026.2.Mm, GO biological process

Members (16):
Hps3, Slc24a5, Atp6ap2, Vhl, Tyr, Spns2, Grk3, Rab38, Ihh, Dct, Mitf, Hps1, Lyst, Bloc1s6, Tyrp1, Gabrb3

Set: GOBP_EYE_PIGMENTATION
eye pigmentation
Exact source: GO:0048069
